Gene list: L3MBTL2-AS1
Species: Homo sapiens
Database: Enrichr library lncHUB lncRNA Co-Expression
Set type: genes whose expression correlates most with the named gene across public RNA-seq samples
Resource: https://amp.pharm.mssm.edu/lnchub/

Genes (100):
- ZC3H7B (zinc finger CCCH-type containing 7B)
- SP2 (Sp2 transcription factor)
- HPS4 (HPS4 biogenesis of lysosomal organelles complex 3 subunit 2)
- RPTOR (regulatory associated protein of MTOR complex 1)
- BCAS3 (BCAS3 microtubule associated cell migration factor)
- POLH (DNA polymerase eta)
- TSGA13 (testis specific 13)
- ZFP91-CNTF (ZFP91-CNTF readthrough (NMD candidate))
- WDR81 (WD repeat domain 81)
- AMMECR1L (AMMECR1 like)
- SF3A1 (splicing factor 3a subunit 1)
- PRR14L (proline rich 14 like)
- VAT1 (vesicle amine transport 1)
- ZFYVE1 (zinc finger FYVE-type containing 1)
- YLPM1 (YLP motif containing 1)
- PACSIN2 (protein kinase C and casein kinase substrate in neurons 2)
- PMS2 (PMS1 homolog 2, mismatch repair system component)
- EIF4ENIF1 (eukaryotic translation initiation factor 4E nuclear import factor 1)
- NAGA (alpha-N-acetylgalactosaminidase)
- SMYD4 (SET and MYND domain containing 4)
- L3MBTL2 (L3MBTL histone methyl-lysine binding protein 2)
- KIAA0930 (KIAA0930)
- CEP295NL (CEP295 N-terminal like)
- TPP1 (tripeptidyl peptidase 1)
- MLANA (melan-A)
- PIK3R4 (phosphoinositide-3-kinase regulatory subunit 4)
- RPAP1 (RNA polymerase II associated protein 1)
- ARHGAP19-SLIT1 (ARHGAP19-SLIT1 readthrough (NMD candidate))
- CABLES1 (Cdk5 and Abl enzyme substrate 1)
- DOCK7 (dedicator of cytokinesis 7)
- HARBI1 (harbinger transposase derived 1)
- XRCC6 (X-ray repair cross complementing 6)
- EXTL1 (exostosin like glycosyltransferase 1)
- AMBRA1 (autophagy and beclin 1 regulator 1)
- SCFD2 (sec1 family domain containing 2)
- SAMM50 (SAMM50 sorting and assembly machinery component)
- SNCA (synuclein alpha)
- MTMR3 (myotubularin related protein 3)
- POLR1A (RNA polymerase I subunit A)
- DNAJB7 (DnaJ heat shock protein family (Hsp40) member B7)
- TANGO6 (transport and golgi organization 6 homolog)
- MICAL3 (microtubule associated monooxygenase, calponin and LIM domain containing 3)
- TBC1D16 (TBC1 domain family member 16)
- CHAMP1 (chromosome alignment maintaining phosphoprotein 1)
- P2RX7 (purinergic receptor P2X 7)
- KCNAB2 (potassium voltage-gated channel subfamily A regulatory beta subunit 2)
- SPECC1L (sperm antigen with calponin homology and coiled-coil domains 1 like)
- CYB5R5 (cytochrome b5 reductase 5 (putative))
- INO80 (INO80 complex ATPase subunit)
- TEKTIP1 (tektin bundle interacting protein 1)
- MYO10 (myosin X)
- TCF20 (transcription factor 20)
- PPT2 (palmitoyl-protein thioesterase 2)
- RTL6 (retrotransposon Gag like 6)
- SLC45A2 (solute carrier family 45 member 2)
- ALX1 (ALX homeobox 1)
- GMCL2 (germ cell-less 2, spermatogenesis associated)
- C10orf90 (chromosome 10 open reading frame 90)
- TAF1L (TATA-box binding protein associated factor 1 like)
- CDK2 (cyclin dependent kinase 2)
- CSNK2A3 (casein kinase 2 alpha 3)
- CLCN7 (Cl-/H+ antiporter 7)
- SAP130 (Sin3A associated protein 130)
- RAPGEF1 (Rap guanine nucleotide exchange factor 1)
- ZSCAN22 (zinc finger and SCAN domain containing 22)
- FBXO7 (F-box protein 7)
- RNF111 (ring finger protein 111)
- MYO5A (myosin VA)
- MITF (melanocyte inducing transcription factor)
- CA14 (carbonic anhydrase 14)
- PMEL (premelanosome protein)
- GPR143 (G protein-coupled receptor 143)
- ZFYVE26 (zinc finger FYVE-type containing 26)
- TGFBRAP1 (transforming growth factor beta receptor associated protein 1)
- RANBP10 (RAN binding protein 10)
- TFIP11 (tuftelin interacting protein 11)
- PARVB (parvin beta)
- TFAP2A (transcription factor AP-2 alpha)
- LZTS1 (leucine zipper tumor suppressor 1)
- PAX3 (paired box 3)
- DEPDC5 (DEP domain containing 5, GATOR1 subcomplex subunit)
- MAPK1 (mitogen-activated protein kinase 1)
- MYO9B (myosin IXB)
- GTPBP1 (GTP binding protein 1)
- EP300 (EP300 lysine acetyltransferase)
- PI4KA (phosphatidylinositol 4-kinase alpha)
- ITPKB (inositol-trisphosphate 3-kinase B)
- TSNAX-DISC1 (TSNAX-DISC1 readthrough (NMD candidate))
- SOX10 (SRY-box transcription factor 10)
- POLDIP3 (DNA polymerase delta interacting protein 3)
- BCL2L13 (BCL2 like 13)
- ZNF79 (zinc finger protein 79)
- TRIM32 (tripartite motif containing 32)
- FOXRED2 (FAD dependent oxidoreductase domain containing 2)
- TAB1 (TGF-beta activated kinase 1 (MAP3K7) binding protein 1)
- MMP17 (matrix metallopeptidase 17)
- SREBF2 (sterol regulatory element binding transcription factor 2)
- MDC1 (mediator of DNA damage checkpoint 1)
- URB1 (URB1 ribosome biogenesis factor)
- MIEF1 (mitochondrial elongation factor 1)
